photoreceptor connecting cilium
Homo sapiens, Gene Ontology annotations

The portion of the photoreceptor cell cilium linking the photoreceptor inner and outer segments. It's considered to be equivalent to the ciliary transition zone.

Identifier: GO:0032391
Parent terms: is a ciliary transition zone; part of photoreceptor cell cilium
Child terms with annotated genes: photoreceptor distal connecting cilium (3)
Aspect: cellular component
Evidence codes: IBA biological aspect of ancestor; IC inferred by curator; IDA direct assay; IEA electronic annotation; ISS sequence or structural similarity

Genes annotated directly (20):
- ARL3 (ARF like GTPase 3): located in, IDA PMID:12417528
- CEP290 (centrosomal protein 290): located in, ISS PMID:16682973
- FAM161A (FAM161 centrosomal protein A): is active in, IBA | located in, IDA PMID:22940612
- IFT20 (intraflagellar transport 20): located in, IDA PMID:31637240; IEA
- IFT52 (intraflagellar transport 52): located in, IDA PMID:31637240; IEA
- IFT57 (intraflagellar transport 57): located in, IDA PMID:31637240; IEA
- IQCB1 (IQ motif containing B1): located in, IDA PMID:15723066; IEA
- LCA5 (lebercilin LCA5): located in, IDA PMID:21606596; IEA
- PDE6D (phosphodiesterase 6D): is active in, IC PMID:17496142
- RP1 (RP1 axonemal microtubule associated): is active in, IBA | located in, IDA PMID:11767049; IEA
- RP1L1 (RP1 like 1): is active in, IBA | located in, ISS
- RPGRIP1 (RPGR interacting protein 1): is active in, IBA | located in, ISS; IEA
- RPGRIP1L (RPGRIP1 like): is active in, IBA
- SEPTIN2 (septin 2): located in, IDA (part of retinal pigment epithelial cell) PMID:23572511
- SPTBN5 (spectrin beta, non-erythrocytic 5): located in, IDA PMID:23704327
- TBCC (tubulin folding cofactor C): located in, IDA PMID:12417528
- TOPORS (TOP1 binding arginine/serine rich protein, E3 ubiquitin ligase): is active in, IBA | located in, IDA PMID:21159800; IEA
- TSGA10IP (testis specific 10 interacting protein): is active in, IBA
- USH2A (usherin): colocalizes with, ISS | located in, IEA
- WHRN (whirlin): colocalizes with, ISS | located in, IEA

Genes annotated directly: located in, IEA (13):
BBS4, CETN2, CETN3, GNAT1, IFT140, KIFAP3, MAK, MYO7A, NPHP4, PCDHB13, PCDHB15, TTC8, USH1G

Genes annotated directly: located in, ISS (5):
RPGR, NPHP1, KIAA1549, RAB37, IFT122

Genes annotated directly: located in, ISS; IEA (4):
- CETN1 (centrin 1)
- CFAP410 (cilia and flagella associated protein 410)
- WDR19 (WD repeat domain 19)
- SPATA7 (spermatogenesis associated 7)
